# Kupffer cells, Multiple tissues

Organism: Mus musculus
Source: singleCellBase
Tissue: Multiple tissues

Markers, PMID 32949498 (14):
- Adgre1 (adhesion G protein-coupled receptor E1)
- C1qa (complement component 1, q subcomponent, alpha polypeptide)
- C1qb (complement component 1, q subcomponent, beta polypeptide)
- C1qc (complement component 1, q subcomponent, C chain)
- Cd44 (CD44 antigen)
- Cd5l (CD5 antigen-like)
- Clec4f (C-type lectin domain family 4, member f)
- Csf1r (colony stimulating factor 1 receptor)
- Ctsc (cathepsin C)
- Ctss (cathepsin S)
- Laptm5 (lysosomal-associated protein transmembrane 5)
- Lyz2 (lysozyme 2)
- Ptprc (protein tyrosine phosphatase receptor type C)
- Vsig4 (V-set and immunoglobulin domain containing 4)

Papers: Generation of a p16 Reporter Mouse and Its Use to Characterize and Target p16 high Cells In Vivo
